Organism: Danio rerio
Source: Gene Ontology annotations
Aspect: biological process
Evidence codes: IEA electronic annotation

Genes annotated directly (1):
- slc26a5 (solute carrier family 26 member 5): involved in, IEA

GO term: formate transport
The directed movement of formate into, out of or within a cell, or between cells, by means of some agent such as a transporter or pore.
Identifier: GO:0015724
Parent terms: is a monocarboxylic acid transport
